Organism: Homo sapiens
Source: ChEA3 tissue library, heart
Content: genes co-expressed with the factor in samples of this tissue

Co-expressed genes (300):
FNIP1, MKLN1, STAG1, MLH3, MYO9A, KLF12, FAM135A, CEP350, WDFY3, ZNF772, SNX13, CEP192, MAP3K2, RAPGEF6, UBR1, NBAS, SPG11, TASOR, ELF2, TRPM7, LNPEP, HECTD1, ZNF776, SETX, LTN1,
DENND4C, ZNF426, MPDZ, LNPK, APC, DOP1A, ERCC6L2, IKZF2, ARHGAP5, ARFGEF2, ZNF518B, ATAD2B, KIAA0825, ZFYVE16, NR2C2, VCPIP1, ARFGEF1, PIK3CA, ATF7IP, TTC21B, BIRC6, ATE1, SYDE2, ZC3H12C, PDS5B,
MORC3, RAPGEF2, LMBR1, TBC1D31, PCM1, GDAP2, ARMC8, TRAPPC8, ATP11B, PSD3, ZNF615, BTBD8, MAP4K3, ZNF451, TMEM106B, CDKAL1, SCAF11, ITCH, RLF, RICTOR, ZNF644, SMAD5, BLTP1, LPP, VPS54,
ANGEL2, TUT4, ZNF510, BDP1, PTAR1, SWT1, TBC1D32, ZNF429, STK3, ALS2, UBN2, ZNF654, SCAF8, ATF2, CCDC7, ZNF250, ZNF480, CSRNP3, ZNF527, RTTN, MTPAP, ZBTB41, CAPN7, CRYBG3, DYRK1A,
JMJD1C, AKAP11, SLK, VPS8, CRNKL1, GPATCH2, ZNF17, AGO3, LCLAT1, ZBTB44, CENPC, UBE4A, ZNF780B, ZNF12, INTS2, ASH1L, PIK3C3, MARCHF6, ZNF507, PIK3R4, ZNF562, LATS1, ATM, EMSY, CRPPA,
SP4, DDX6, MED23, TNRC6B, PPP1R9A, ZNF606, ZNF91, RSBN1, HCFC2, KLHL15, DENND1B, RANBP17, ZDHHC15, JMY, FOXN2, SENP5, SEPSECS, ZNF254, COG3, CEP43, TCEANC2, NCOA2, PIBF1, CAMSAP2, MRPL42,
ANKRD26, CHD6, SPATA7, STAM2, ANKAR, DGKH, ICE2, ZNF780A, RELCH, SOS1, KAT6B, FEM1B, NIPBL, USP45, BLTP3B, ZNF548, EEIG2, RASAL2, ZCCHC4, GCFC2, HEATR5B, ZNF594, TDRD3, BTBD7, ZFP14,
ZBTB10, LIN7A, KMT5B, TNKS, RANBP2, BMPR1A, ASXL2, BRD10, NLGN1, GAS2, FBXO34, CNTLN, MTMR9, CCNT2, PJA2, ZMYM5, HACE1, MPHOSPH9, PKN2, KIAA1143, HIPK3, NPHP3, PALS1, ZSCAN30, ZNF407,
NCBP1, KDM4C, ZNF33A, ARHGAP12, LIN54, MAN1A2, ITSN2, RNF19A, ZNF333, INO80D, SLC35F5, BRAF, REV3L, UBR5, IFT88, TBC1D5, PCNX1, SETDB2, LNX2, ZNF81, EFCAB6, ZNF805, KRABD2, PHC3, EFCAB13,
TPP2, ZDHHC17, ALG9, WDR35, ZNF37A, MACF1, KRIT1, DDHD1, CDKL5, RUFY2, CDK13, AC000367.1, MAPK8, VIRMA, ZNF782, ZNF543, ATXN1, ZNF559, ICE1, SLC35D1, USP25, KBTBD2, IBTK, SPTBN1, DPY19L1P1,
LEMD3, NEK1, ZNF141, MANEA, CHD9, SENP7, PGBD2, CTNNA3, HLTF, ZNF14, PTBP2, TMED8, TOP2B, PLCL2, ZYG11B, RP11-437B10.1, NUFIP2, PAN3, ANKRD17, DMD, GIGYF2, SLC60A2, ZNF431, TRIM23, ZKSCAN3,
ZNF570, LRP6, NUP58, VPS50, APPBP2, DNAJC13, N4BP2L2, UBXN7, RP11-213G2.3, GPSM2, BARD1, RBAK, MEF2A, CEP44, FOCAD, STK33, PANK3, HECTD2, GVQW1, RALGAPA1, AGO4, MBD5, HERC1, DZIP3, UBR3

Transcription factor: ZFX (zinc finger protein X-linked)
